Organism: Mus musculus
Source: miEAA, miRWalk GO mature

microRNAs (6):
mmu-miR-181b-5p mmu-miR-15a-5p mmu-miR-9-5p mmu-miR-30a-5p mmu-miR-223-3p mmu-miR-7b-5p

microRNA set: GO0004017 adenylate kinase activity
